Organism: Sus scrofa
Source: Gene Ontology annotations
Aspect: molecular function
Evidence codes: IEA electronic annotation; ISS sequence or structural similarity

Genes annotated directly (1):
- SLC31A1 (solute carrier family 31 member 1): enables, ISS; IEA

GO term: silver ion transmembrane transporter activity
Enables the transfer of silver (Ag+) ions from one side of a membrane to the other.
Identifier: GO:0015080
Synonyms: silver transporter activity
Parent terms: is a transition metal ion transmembrane transporter activity
